Organism: Homo sapiens
Source: DSigDB
Evidence: ChEMBL activity

Targets (11):
- ALOX15 (arachidonate 15-lipoxygenase): Potency 25118.9 nM
- ALOX15B (arachidonate 15-lipoxygenase type B): Potency 10000.0 nM; Potency 12589.3 nM
- BAZ2B (bromodomain adjacent to zinc finger domain 2B): Potency 50118.7 nM
- CYP1A2 (cytochrome P450 family 1 subfamily A member 2): AC50 5011.87 nM
- CYP2C19 (cytochrome P450 family 2 subfamily C member 19): Potency 50.1 nM; AC50 50.12 nM
- CYP2C9 (cytochrome P450 family 2 subfamily C member 9): Potency 1995.3 nM; AC50 1995.26 nM
- CYP2D6 (cytochrome P450 family 2 subfamily D member 6 (gene/pseudogene)): Potency 2511.9 nM; AC50 2511.89 nM
- CYP3A4 (cytochrome P450 family 3 subfamily A member 4): Potency 15848.9 nM
- EHMT2 (euchromatic histone lysine methyltransferase 2): Potency 8912.5 nM
- HIF1A (hypoxia inducible factor 1 subunit alpha): Potency 1258.9 nM
- HSD17B10 (hydroxysteroid 17-beta dehydrogenase 10): Potency 31622.8 nM; Potency 12589.3 nM; Potency 19952.6 nM; Potency 15848.9 nM

Compound: ethoxyquin
